Cell type: Hematopoietic cells, Brain
Species: Mus musculus
Database: singleCellBase
Subtypes: Pan hematopoietic
Papers: Redefining the heterogeneity of peripheral nerve cells in health and autoimmunity
Tissue: Brain

Markers, PMID 32295886 (1):
- Ptprc (protein tyrosine phosphatase receptor type C)
